Organism: Homo sapiens
Source: Gene Ontology annotations
Aspect: molecular function
Evidence codes: IBA biological aspect of ancestor; IDA direct assay; IEA electronic annotation; IMP mutant phenotype; ISS sequence or structural similarity

Genes annotated directly (14):
- EGLN3 (egl-9 family hypoxia inducible factor 3): enables, IDA PMID:22955912
- EGLN2 (egl-9 family hypoxia inducible factor 2): enables, IDA PMID:11595184; IDA PMID:22955912
- EGLN1 (egl-9 family hypoxia inducible factor 1): enables, IDA PMID:22955912
- ALKBH5 (alkB homolog 5, RNA demethylase): enables, IDA PMID:21264265
- HSPBAP1 (HSPB1 associated protein 1): enables, IBA
- JMJD7 (jumonji domain containing 7): enables, IBA
- JMJD4 (jumonji domain containing 4): enables, IMP PMID:24486019; IBA; IEA
- P4HTM (prolyl 4-hydroxylase, transmembrane): enables, IDA PMID:22955912; IBA
- KDM7A (lysine demethylase 7A): enables, IDA PMID:20194436
- ALKBH6 (alkB homolog 6, nucleotide demethylase): enables, IDA PMID:39845104; IDA PMID:40885392; IEA
- ALKBH7 (alkB homolog 7, RNA demethylase): enables, IBA; IEA
- PHYHD1: enables, IDA PMID:21530488
- RIOX1 (ribosomal oxygenase 1): enables, IDA PMID:35210392; ISS; IEA
- ALKBH4 (alkB homolog 4, lysine demethylase): enables, IDA PMID:21166655; IBA; IEA

Genes annotated directly: enables, IEA (7):
ALKBH2 ALKBH8 FTO OGFOD1 TET1 TET2 TET3

Further genes annotated to more specific terms (47):
KDM4B P3H2 KDM3A PHF2 KDM5A RIOX2 RAD23A KDM4A TMLHE RAD23B P4HA2 PHYH P4HA1 ALKBH3 P3H3 KDM2B KDM4C P4HB KDM4E PLOD2 TYW5 KDM4F PLOD3 KDM6A KDM5B
METTL4 JMJD6 KDM8 HIF1AN BBOX1 HR ASPH KDM6B KDM5C KDM1A RSBN1 METTL3 UTY KDM4D KDM2A KDM3B PHF8 P4HA3 KDM5D ALKBH1 P3H1 PLOD1

GO term: 2-oxoglutarate-dependent dioxygenase activity
Catalysis of the reaction: A + 2-oxoglutarate + O2 = B + succinate + CO2. This is an oxidation-reduction (redox) reaction in which hydrogen or electrons are transferred from 2-oxoglutarate and one other donor, and one atom of oxygen is incorporated into each donor.
Identifier: GO:0016706
Synonyms: 2-oxoglutarate dioxygenase activity; oxidoreductase activity, acting on paired donors, with incorporation or reduction of molecular oxygen, 2-oxoglutarate as one donor, and incorporation of one atom each of oxygen into both donors
Parent terms: is a oxidoreductase activity, acting on paired donors, with incorporation or reduction of molecular oxygen; is a dioxygenase activity
Child terms with annotated genes: gamma-butyrobetaine dioxygenase activity (1); procollagen-lysine 5-dioxygenase activity (3); peptidyl-proline dioxygenase activity (12); histone H3R2 demethylase activity (1); histone H4R3 demethylase activity (1); histone H3K4me/H3K4me2/H3K4me3 demethylase activity (5); oxidative RNA demethylase activity (8); broad specificity oxidative DNA demethylase activity (5); histone H4K20 demethylase activity (7); peptidyl-histidine dioxygenase activity (3); [protein]-asparagine 3-dioxygenase activity (1); phytanoyl-CoA dioxygenase activity (1); trimethyllysine dioxygenase activity (1); histone H3K36 demethylase activity (10); peptidyl-aspartic acid 3-dioxygenase activity (2); DNA 5-methylcytosine dioxygenase activity (3); peptidyl-lysine 5-dioxygenase activity (1); histone H3K27me2/H3K27me3 demethylase activity (5); tRNA(Phe) (7-(3-amino-3-carboxypropyl)wyosine37-C2)-hydroxylase activity (1); peptidyl-lysine 3-dioxygenase activity (1); peptidyl-lysine 4-dioxygenase activity (1); peptidyl-arginine 3-dioxygenase activity (1); histone H3K9me/H3K9me2 demethylase activity (6); histone H3K9me2/H3K9me3 demethylase activity (7); histone H3K56me2/H3K56me3 demethylase activity (1); DNA N6-methyladenine demethylase activity (2); 2-oxoglutarate-dependent tRNA 5-methylcytidine formyltransferase activity (1)
